Congenital hypertrichosis
Homo sapiens, DisGeNET, all sources

UMLS: C2936812
Class: Congenital Abnormality

Score below 0.1, mostly text-mined (6):
KCNJ8 MAP2K6 SOX3 FOXN1 MED23 ABCC9
